Organism: Homo sapiens
Source: Rat Genome Database disease ontology annotations
Evidence codes: IAGP association of genotype and phenotype

Genes annotated directly (1):
- TMEM70 (transmembrane protein 70): IAGP from ClinVar; IAGP from OMIM; IAGP from ClinVar PMID:16199547; 8 more

Disease: mitochondrial complex V (ATP synthase) deficiency nuclear type 2
A mitochondrial complex V (ATP synthase) deficiency that has material basis in mutation in the TMEM70 gene on chromosome 8q21.
Identifier: DOID:0060331
Synonyms: MC5DN2; mitochondrial complex V (ATP synthase) deficiency, TMEM70 type; neonatal mitochondrial encephalocardiomyopathy due to ATP synthase deficiency; nuclearly-encoded mitochondrial complex V (ATP synthase) deficiency 2
Parent terms: is a mitochondrial complex V (ATP synthase) deficiency; is a mitochondrial encephalomyopathy
